# regulation of mitochondrial translation

Organism: Caenorhabditis elegans
Source: Gene Ontology annotations
Aspect: biological process
Evidence codes: IBA biological aspect of ancestor

Any process that modulates the frequency, rate or extent of the chemical reactions and pathways resulting in the formation of proteins by the translation of mRNA in a mitochondrion.

Genes annotated directly (1):
- mma-1 (Leucine-rich PPR motif-containing protein, mitochondrial): involved in, IBA

Further genes annotated to more specific terms (3):
ZK1010.2, Y43B11AR.3, taco-1

Identifier: GO:0070129
Synonyms: regulation of mitochondrial protein anabolism; regulation of mitochondrial protein biosynthesis; regulation of mitochondrial protein formation; regulation of mitochondrial protein synthesis
Parent terms: is a regulation of translation; is a regulation of mitochondrial gene expression
Regulates: regulates mitochondrial translation
Child terms with annotated genes: positive regulation of mitochondrial translation (3)
